# ZNF420 (zinc finger protein 420)

Organism: Homo sapiens
Source: DoRothEA, low-confidence levels D and E
Confidence scale: A (highest, curated) to E (lowest, predicted from motifs or co-expression)

Confidence E, positive mode of regulation (182):
ZNF510, ZNF585B, CWC22, ZNF225, ZNF616, RSBN1L, NKIRAS1, ZNF184, ZFP30, INTS8, RBM48, WDCP, MINPP1, ZNF879, RNF111, ZBED8L, EIF4ENIF1, TMEM242, ZNF570, NGDN, ZNF568, ZNF112, ZZZ3, MRFAP1L1, SAMTOR,
GPRASP3, TBPL1, EFCAB7, ZFAND4, NKAP, ZNF45, ZSCAN26, ZNF227, ZNF830, IRF2, ZNF567, MTO1, KCTD6, ZNF232, ZFP1, TAF5, ZNF585A, PDCD7, THAP2, PAPOLA, C19orf44, PARP16, NCK1, THAP5, ZFP62,
CTCF, TENT4B, ALKBH1, DCAF17, ZNF189, ZNF415, MPHOSPH8, ZNF615, ZNF569, KRCC1, CGGBP1, TM2D3, RIC8B, IGIP, TMPO, BLOC1S5, USP28, GGPS1, SCYL3, AIRIM, GIN1, ZNF17, ZNF322, XPA, PPHLN1,
MTRFR, ZNF181, EXD2, WDR89, ZNF845, MED17, LYSMD1, PABIR1, ARL14EP, ZNF398, AFTPH, TOGARAM1, SUPT20H, CDC40, ZNF354C, PSIP1, ZNF197, EPC1, LATS1, ZNF248, FNTA, PURA, RNF2, FAM220A, UPF2,
ZNF174, ZNF383, TIAM2, KMT5B, C2orf42, GPATCH1, ZNF28, ZNF2, ZNF286A, PCM1, ZNF626, ANKRD46, ACTR6, AASDH, THAP1, ZNF829, CWF19L2, GKAP1, FXR1, ELP2, BMI1, ZNF610, HELQ, ZNF527, ZNF253,
ZNF14, ZNF816, PPM1D, CASP8AP2, NEDD1, MCPH1, ZNF329, ZNF260, ZNF644, ZNF613, CNOT4, CDKN2AIP, MSH6, ATF7IP, TTF1, GPBP1, TAF12, SPOP, FBXL4, CUL2, BOD1, LRIF1, TRIM23, CEP97, CCDC121,
ZNF470, RAD1, CRCP, ZNF649, ATF1, ZNF180, ZNF623, PUM2, MSL2, LIN9, RPS6KB1, ZNF790, ZFP82, URI1, ZNF561, WDSUB1, ZNF250, PEX13, ZNF461, APPBP2, ZNF571, ZNF566, TDP2, ZNF607, ZNF285,
EPC2, ESCO1, ZNF24, MTNAP1, TUBD1, RBM18, MED21
